microRNA set: SDHAF2
Species: Homo sapiens
Database: miEAA, miRTarBase mature

microRNAs (32):
- hsa-miR-338-3p
- hsa-miR-6881-3p
- hsa-miR-647
- hsa-miR-16-5p
- hsa-miR-3064-5p
- hsa-miR-6504-5p
- hsa-miR-604
- hsa-miR-3120-3p
- hsa-miR-642a-3p
- hsa-miR-1287-3p
- hsa-miR-5580-5p
- hsa-miR-8078
- hsa-miR-130b-5p
- hsa-miR-587
- hsa-miR-4723-3p
- hsa-miR-3192-5p
- hsa-miR-661
- hsa-miR-5586-5p
- hsa-miR-425-5p
- hsa-miR-6882-3p
- hsa-miR-1207-3p
- hsa-miR-449b-3p
- hsa-miR-3667-3p
- hsa-miR-4530
- hsa-miR-6769b-3p
- hsa-miR-642b-3p
- hsa-miR-6780a-3p
- hsa-miR-6762-3p
- hsa-miR-3188
- hsa-miR-3183
- hsa-miR-4753-3p
- hsa-miR-382-3p
